Organism: Drosophila melanogaster
Source: Gene Ontology annotations
Aspect: biological process
Evidence codes: IBA biological aspect of ancestor; IDA direct assay

Genes annotated directly (1):
- nompC (no mechanoreceptor potential C): involved in, IDA PMID:34101577

Genes annotated directly: involved in, IBA (6):
brv1, brv2, brv3, Piezo, Pkd2, Pzl

Further genes annotated to more specific terms (11):
- Dscam1 (Down syndrome cell adhesion molecule 1)
- Fmr1 (Fragile X messenger ribonucleoprotein 1)
- hmw (hemingway)
- iav (inactive)
- nan (nanchung)
- pain (painless)
- ppk (pickpocket)
- ppk19 (pickpocket 19)
- ppk26 (pickpocket 26)
- rpk (ripped pocket)
- Tmc (Transmembrane channel-like)

GO term: detection of mechanical stimulus
The series of events by which a mechanical stimulus is received and converted into a molecular signal.
Identifier: GO:0050982
Parent terms: is a detection of external stimulus; is a detection of abiotic stimulus; is a response to mechanical stimulus
Child terms with annotated genes: detection of mechanical stimulus involved in sensory perception (13)
